Disease: myxoid liposarcoma
Species: Mus musculus
Database: Alliance of Genome Resources disease annotations
Description: A liposarcoma that is characterized by the presence of a hypocellular spindle cell proliferation set in a myxoid background and has material basis in chromosomal translocations.
Identifier: DOID:5363
Synonyms: myxoid/round cell liposarcoma; myxoid liposarcomas
Parent terms: is a liposarcoma
Evidence codes: IEA electronic annotation

Associated genes (1):
- Ddit3 (DNA-damage inducible transcript 3): implicated via orthology, IEA based on DDIT3 (Hsa)
